# sleep apnea

Organism: Xenopus tropicalis
Source: Alliance of Genome Resources disease annotations
Evidence codes: IEA electronic annotation

A sleep disorder characterized by repeated cessation and commencing of breathing that repeatedly disrupts sleep.

Associated genes (11):
- il6r (interleukin 6 receptor): marker via orthology, IEA based on IL6R (Hsa)
- tph2 (tryptophan hydroxylase 2): implicated via orthology, IEA based on Tph2 (Rno)
- ins (insulin): implicated via orthology, IEA based on INS (Hsa)
- lepr (leptin receptor): marker via orthology, IEA based on LEPR (Hsa)
- slc9a3 (solute carrier family 9 member A3): marker via orthology, IEA based on Slc9a3 (Rno)
- il18 (interleukin 18 gene 1): implicated via orthology, IEA based on IL18 (Hsa)
- LOC100494223 (protein S100-B): marker via orthology, IEA based on S100b (Rno)
- adipoq (adiponectin, C1Q and collagen domain containing): marker via orthology, IEA based on ADIPOQ (Hsa)
- serpine1 (serpin peptidase inhibitor, clade E (nexin, plasminogen activator inhibitor type 1), member 1): marker via orthology, IEA based on SERPINE1 (Hsa)
- LOC100496716 (interleukin-18): implicated via orthology, IEA based on IL18 (Hsa)
- tbp (TATA-box binding protein): marker via orthology, IEA based on TBP (Hsa)

Further genes annotated to more specific terms (63):
mapt, bpil, XB5745823, edn1, muc1, hcrt, LOC100494743, nos3, nrg1, lep, adora1, crp.1, nos2, sftpb, ntrk1, ptgs2, LOC116411693, tnf, bmp7, cyba, ltc4s, ghrl, myo1h, ednra, il6,
hbe1, LOC105946938, LOC100494903, app, ace, tac1, ghsr, pla2g7, rela, il1b, adrb1, bdnf, nr3c1, hbg2, lbx1, hbe1.2, tnfrsf1a, ptx3, cysltr1, tlx3, apcs.3, ghrh, vdr, slc6a4, phox2b,
ctss, mmp9.2, gc, ltc4s.2, tacr1, hmox1, ngf, apcs.2, tardbp, ccl5, il10, LOC101735171, crp.2

Identifier: DOID:0050847
Synonyms: hypersomnia with periodic respiration; sleep apneas; sleep apnea syndrome; sleep disordered breathing; sleep hypopnea
Parent terms: is a Intrinsic Sleep Disorders; is a Apnea
Child terms with annotated genes: obstructive sleep apnea (58); central sleep apnea (9)
